# Abnormal Craniofacial Morphology (MP:0000428)

Organism: Mus musculus
Source: Enrichr library KOMP2 Mouse Phenotypes 2022
Set type: genes associated with a phenotype
Resource: https://www.mousephenotype.org/

Genes (66):
- Irx1 (Iroquois homeobox 1)
- Fuz (fuzzy planar cell polarity protein)
- Uggt1 (UDP-glucose glycoprotein glucosyltransferase 1)
- Psph (phosphoserine phosphatase)
- Slc25a1 (solute carrier family 25 (mitochondrial carrier, citrate transporter), member 1)
- Ubxn7 (UBX domain protein 7)
- Snx3 (sorting nexin 3)
- Atp13a1 (ATPase type 13A1)
- Lef1 (lymphoid enhancer binding factor 1)
- Pygo2 (pygopus 2)
- Snx27 (sorting nexin family member 27)
- Cand1 (cullin associated and neddylation disassociated 1)
- Inpp5e (inositol polyphosphate-5-phosphatase E)
- Tmem131 (transmembrane protein 131)
- Six1 (sine oculis-related homeobox 1)
- Col27a1 (collagen, type XXVII, alpha 1)
- Lox (lysyl oxidase)
- Nxn (nucleoredoxin)
- Satb2 (special AT-rich sequence binding protein 2)
- Dpf2 (double PHD fingers 2)
- Mthfd2 (methylenetetrahydrofolate dehydrogenase (NAD+ dependent), methenyltetrahydrofolate cyclohydrolase)
- Cgn (cingulin)
- Pfdn5 (prefoldin 5)
- Rgl1 (ral guanine nucleotide dissociation stimulator,-like 1)
- Cep135 (centrosomal protein 135)
- Wdfy3 (WD repeat and FYVE domain containing 3)
- Jun (Jun proto-oncogene, AP-1 transcription factor subunit)
- Mtf1 (metal response element binding transcription factor 1)
- Rab34 (RAB34, member RAS oncogene family)
- Mllt10 (myeloid/lymphoid or mixed-lineage leukemia; translocated to, 10)
- Bloc1s2 (biogenesis of lysosomal organelles complex-1, subunit 2)
- Top2b (topoisomerase (DNA) II beta)
- Dzip1l (DAZ interacting protein 1-like)
- Pkdcc (protein kinase domain containing, cytoplasmic)
- Cecr2 (CECR2, histone acetyl-lysine reader)
- L3mbtl3 (L3MBTL3 histone methyl-lysine binding protein)
- Tm2d2 (TM2 domain containing 2)
- Adamts6 (ADAM metallopeptidase with thrombospondin type 1 motif 6)
- Tmem132a (transmembrane protein 132A)
- Fgfr1op2 (FGFR1 oncogene partner 2)
- Esrp1 (epithelial splicing regulatory protein 1)
- Lrrc8a (leucine rich repeat containing 8A VRAC subunit A)
- Togaram1 (TOG array regulator of axonemal microtubules 1)
- Hmox1 (heme oxygenase 1)
- Scrib (scribbled planar cell polarity)
- Diaph3 (diaphanous related formin 3)
- Anapc15 (anaphase promoting complex C subunit 15)
- Ranbp1 (RAN binding protein 1)
- Nabp2 (nucleic acid binding protein 2)
- Dnmt3b (DNA methyltransferase 3B)
- Grhl2 (grainyhead like transcription factor 2)
- Ncor2 (nuclear receptor co-repressor 2)
- Calu (calumenin)
- Bbox1 (gamma-butyrobetaine hydroxylase 1)
- Cnnm2 (cyclin M2)
- Mmachc (methylmalonic aciduria cblC type, with homocystinuria)
- Acvr2a (activin receptor IIA)
- Aff4 (AF4/FMR2 family, member 4)
- Laptm4b (lysosomal-associated protein transmembrane 4B)
- Gdf11 (growth differentiation factor 11)
- Med13l (mediator complex subunit 13-like)
- Pax6 (paired box 6)
- Fgd1 (FYVE, RhoGEF and PH domain containing 1)
- Ednra (endothelin receptor type A)
- Hacd1 (3-hydroxyacyl-CoA dehydratase 1)
- Ror2 (receptor tyrosine kinase-like orphan receptor 2)
